# dorsal paracommissural tectal nucleus, m1 part

Organism: Mus musculus (genes given as human orthologs)
Source: Harmonizome dataset Allen Brain Atlas Adult Mouse Brain Tissue Gene Expression Profiles
Set type: tissue
Association: gene-tissue associations by differential expression of gene across tissues
Measurement: gene expression by in situ hybridization

High expression (733):
RAMP1, DSG3, SLC25A29, FCN1, OPLAH, SEPTIN12, ADH4, LIMS2, DOK3, TREM1, ACTN2, TCEAL7, GPATCH1, OR1S1, NPM3, PPP1R27, LYPD4, PPP1R3D, ZNF14, POFUT1, CEP112, MICB, SLC2A9, IGDCC3, PPT2,
RHBG, HPSE2, TBPL2, MIS18BP1, RNASE12, CLPB, C4orf46, CCL1, PPA2, LAMP3, KRT6B, NCR1, ZBTB2, AMPD1, POLR1C, CABCOCO1, TKTL2, NETO2, CLDN7, GP1BB, LOC100505767, OR4N5, ZBTB7B, ANGPT4, CYTH4,
PKIB, NRG3, ITGAM, SOCS3, MXD1, FCRL1, NADK2, KBTBD4, CACNA1S, TRIM21, OR1N2, DUSP11, PDLIM5, USP40, UBL4B, SOX15, ZNF467, LHFPL4, NR2E1, LRRK1, LRIT2, HMBS, ALDOB, NBAS, FANCI,
ZNF606, ARRDC3, MYO1F, SLC25A43, CD83, GHDC, RARRES2, FAM162B, TMEM185A, AP1S2, ZNF616, TTK, MED12L, H2AC15, TRIM10, HELT, HK3, FLNC, ZFYVE16, SACK1G, ELP4, CD164L2, ACSF3, GPC5, SLFN5,
PUM1, SETX, PPARGC1B, CCDC89, AHCTF1, KYAT1, VSIR, ZFP30, ZNF804B, SS18, C8orf76, CCL28, RSAD2, NR0B1, ANKRD39, CCR10, RDH10, SH2B2, NPHP3, HEPACAM2, KAT8, ARHGEF15, GPRC5A, PTPN14, PIGH,
ATP13A1, CTNNB1, RASL12, YARS2, PHLPP2, DDX21, FBXL13, ASB10, COL15A1, HGF, CMA1, ZNF354B, LOC730159, PKP4, C8orf82, KLHL1, PCDHA3, SPO11, COL16A1, ZNF551, IL10, SLC10A2, ZFP64, FBXL8, TBC1D31,
SLC24A4, RXFP2, FXYD3, EXOC1, RHBDD1, SMCO1, C17orf75, GPRASP1, TRIM38, MAP1S, SH3PXD2A, MTHFS, TXNDC8, ARRB2, BACE1, L3MBTL1, ZNF692, PLSCR5, TTC12, ZSCAN26, ZNF639, SBK3, SEMA3C, METTL27, OR51E1,
GNPTAB, CD69, HCAR2, CLNK, ZNF23, ASL, CYB561A3, ADCY10, RIIAD1, ZBTB39, DEF8, SH3RF1, ABCC4, CSTF2, NPFF, PILRB, SERPINA7, MAB21L1, BPIFB3, MON1B, ZNF773, SUCO, GYS2, SPINK1, CYP27B1,
RALGAPB, ATG5, C20orf173, TULP3, CDH24, CCNL1, PCDH18, ROPN1L, BRCC3, TMEM170A, DOP1B, RWDD2A, KPNA6, NPB, VWA5B2, WFDC8, ARHGAP19, CBFA2T3, RFX7, SLC8A3, TAS1R1, TARBP2, UNC80, HIGD1C, TTLL10,
PATL2, NECAP2, PREX2, SUSD2, SMG6, GFRA3, ZNF385A, DOC2A, CPSF6, UPF3B, SPNS3, MAP3K2, CCSER1, USP31, AMPD3, SCRT2, SPINDOC, ONECUT2, TMEM39A, CFAP44, DNAI3, ADAMTS16, SLC18A1, ARID1B, LCTL,
RFLNB, AIPL1, NUDT14, CASKIN1, ANGPTL3, NFKBIL1, B3GNT7, SPAG5, GMPS, LRFN5, GABRR1, CDH18, CACHD1, PRPF4, ZNF689, SGPL1, VN1R4, TFCP2L1, MCM7, SLC11A1, BMF, ADCY7, NAP1L3, ACTR10, CLIP1,
SNRPN, SLX4IP, CMKLR2, BCL10, JMJD4, RPS24, OPALIN, CCDC120, FAM227B, HERPUD1, ABCB4, MAB21L4, SP4, SLC22A16, EPHA8, GSTCD, UBE2E1, SCARF2, ADAMTS3, CPSF1, TMTC4, STARD5, AXIN2, ATG2B, DNAJC27,
KMT2E, CHFR, OGFOD2, SHOC1, GSPT2, PDE3B, SPAG6, BNC2, DEPDC1B, SH3YL1, APOH, UBAP2, MZT1, CEACAM1, XKR6, RNASE11, UBQLN2, FCGBP, BLTP1, AXDND1, NOS3, TACR3, FOXF2, NEURL2, PTCHD1,
CUBN, GRK2, POU4F1, ADAM33, JADE2, PRKX, ZNF438, ACP7, PRKN, CCDC39, VWC2, OR6S1, SLCO6A1, SCGN, SLC17A4, FOXJ2, SSUH2, TRIM66, URM1, DNAJB7, RFX1, TMEM33, MAPK8IP3, FAM149A, MID2,
CYP17A1, DYNLRB2, FAM124B, OGFOD1, NECTIN2, CYP4F22, TM7SF3, RPL27, LSM14A, RAD23B, TBC1D16, AGR3, CCND1, DGCR2, TRUB1, STX16, CPA3, COLGALT1, SF3A3, PDLIM4, USF2, C20orf96, GAL3ST3, EBF1, SLC25A41,
MAP2K3, LIN37, ARHGAP29, TCEANC, TPH1, SLC35A4, DDX51, B3GNT1, FKBP10, L3MBTL4, AGMO, HNRNPH3, OPHN1, MINAR2, VPS18, NFATC3, IGSF5, SLC8B1, PCDHB15, TRPM7, QPCTL, RAG2, DNAAF3, VSIG10L, COLEC10,
SPMAP1, NOS2, P2RX2, SLC22A17, HS6ST2, IBA57, TINF2, RRM1, KCNK4, TMPO, IGSF8, C6orf15, HTRA2, KDM4C, C17orf67, AK7, KIF13B, WEE1, CHD8, UNC13D, ADAMTS10, DUSP23, SACK1D, ONECUT1, SFT2D1,
NHLRC3, FOXA3, ACKR3, FRMD4A, TTC7A, MAD1L1, TACC3, ANKFN1, RIC1, LIG4, PDIA2, BMP4, STKLD1, MORC3, CTNNA3, EPHA10, SPACA9, KLK3, ICMT, SEMA6A, PDXK, TUBD1, GPA33, GPR19, CDH23,
PKIA, NKAIN2, WASF3, CALCRL, PARD3, CORIN, FBXO28, LRCOL1, DOK2, RASA2, ASCC1, ZSCAN10, NR2C2, MASTL, TSPAN6, PLA2G4E, ZW10, SSPOP, ICA1L, RPL27A, ELP6, C7, DNAJC4, SHROOM2, TSKU,
KCNMB1, PDE6B, DZIP3, NOVA1, KIF24, GPR132, PKHD1, HECW1, TRIM40, WDR33, HJV, KLHL36, CR1L, PPP2R3A, TMEM132C, B4GALT4, PCDHGB4, ZFP62, IER3IP1, SOX9, HOXA9, NUP214, RIPOR3, TGFB1, ZNF585A,
TUBGCP3, BANF2, ADIPOQ, BBS9, GDF5, CCDC138, LGALS3, TOPORS, RTN4RL2, HSPBAP1, TTLL9, RNF111, FAM227A, SLC34A2, TMEM236, SLC26A5, NFRKB, MRPL4, FERMT2, ADAMTS9, SCP2D1, ARID5B, ACRV1, GSTO2, SNX6,
SLC1A6, SETDB1, DNAAF6, ZMYND10, PRR23A, SFXN4, FAM170B, BCL11A, TMEM212, SETD4, CPNE3, PKMYT1, TRAPPC12, GPR141, LY6G6D, PTPRH, C3orf18, SEMA3F, GIMAP4, MAGEE1, RASSF1, FZD6, CAMTA1, GTPBP1, SLC35F2,
DGKQ, EMP2, CDC23, LRRC36, CAPZA3, UBQLN3, SPECC1L, SLC35G1, TMEM109, FLNB, GABRA3, BLOC1S2, EME1, LMNB2, RPS8, APH1B, SELENOS, GALR2, SIRPB1, MEIS3, NDUFAF8, DRC11, OR13C8, ZNF511, SLC35D2,
TAS2R31, CFAP91, CSF1, BCL3, HP, C2orf81, LKAAEAR1, CKLF, NR2F2, SLC35B1, ASIC4, CNDP1, RTEL1, CDC7, KIFC2, IGSF10, FARSB, C19orf44, ALG6, PLK5, CHCHD1, SERPINF1, ARHGAP5, ANKRD13D, PAQR6,
SRD5A3, KRT71, FARSA, WWTR1, SHCBP1L, EFHC2, DOHH, TMEM67, EPAS1, MIF4GD, IDUA, SLC22A23, RAB9B, SLCO1B3, QTRT1, BTBD1, PTPN9, MTARC1, SLC35E3, SRP72, OTX2, CENPP, SLC17A6, MED1, TWIST2,
GLOD5, HPDL, RAB34, CHRNA9, ABCA13, LCN9, PIM3, CACNA2D4, SUMO1, PTGS1, LRP1B, CSF3R, SPMIP8, KRT12, SLC16A13, OXGR1, SNX33, DNTT, PPP1R16A, FRAS1, TMCO1, TFAP2B, DNAJC5G, KPTN, RASIP1,
HOATZ, NCF4, C1QTNF3, FXR2, CFAP100, NUDT11, PABPN1, MRC1, NEU4, POLM, PHETA2, RTF1, DUSP22, AP3M1, OVGP1, PPIL6, CBLN2, DENND4B, IPO9, NADK, DNAH12, GABRR2, TGIF2LX, SNX3, WBP2NL,
GLRA3, ZNF280C, HMMR, CSRNP3, CNTRL, CLIP2, DHX36, PCDHA10, LEFTY2, CHRNB1, SYN2, DLL1, TLN2, CNGA2, NME5, RINT1, DNAJB9, YES1, DNASE1L3, ACSL1, AP3B1, CDC25C, OR11A1, TEAD1, SEPTIN5,
SNRNP35, RUNDC3B, ARHGAP17, ANKS3, PDX1, VWDE, PRIM1, CLEC1B, PTGER1, PALM, DYNC2LI1, EVX1, OAT, ZBTB7A, IK, WWP2, RASGRP2, SPRR3, HUS1B, BRCA1, RDM1, AASDHPPT, CNTN5, CHM, SFXN1,
GIGYF1, LRFN3, MRM2, ZNF648, RPL13, OR10Q1, HDAC10, BPIFA3

Low expression (602):
JAML BCL2L13 ANTXRL MET RETREG1 BTG3 MORC1 CIMAP1D PIBF1 CCDC8 RPAIN PLA2G2C RNF139 USP1 GCC2 TRIM60 NCSTN GATA6 SMCO2 LARP7 MLEC PLEKHO2 CDC37 LIN54 MCEE
TRIM17 MRPL52 HSPB1 ARHGAP30 HENMT1 PHTF2 MEP1A CTHRC1 HMOX1 SCMH1 LUC7L TAL2 CEP95 GTF2H1 DPEP1 LCK ANKLE2 PRR16 RAB32 CMTM2 DGLUCY GGT6 HAT1 PGM5 CAMSAP1
RFC2 TAB3 GINS3 MYLK4 BORA CD5 TAB2 PROZ SPACA1 RPS6KB1 CRISPLD2 TRH SELE COL4A4 TCEAL5 GP9 EXOSC6 YAP1 EIF6 LDLRAP1 MRPL12 PDZK1IP1 MAIP1 ACAP1 MAPK4
ANKAR UBE2D2 TGM1 XKR7 C1QTNF7 PUDP VILL RHEBL1 CSRNP2 EIF3B RCC1L PLSCR1 KRT25 TSLIG3A BCHE SMARCE1 SOWAHA IL17RA ACY3 OPA3 MIEN1 EVC2 ECE1 FETUB ZNF469
SERPINE1 GNAT3 TUSC2 ITGB3 TBC1D12 DMRT2 KCNRG DENND1C IFT57 C11orf24 CNDP2 TNFRSF18 CD226 LRRC58 ZCCHC8 CCL21 ZBED3 LANCL2 TM6SF1 REEP4 RPL18A HOXC8 HSD3B2 FBRS YIPF4
PDYN THRSP ADAMTS8 NUF2 ST6GALNAC6 ARHGAP24 SORBS2 ARHGEF9 TCIM POC5 MANEA SUGT1 FANCM FYB2 SLC46A3 NDUFB3 DNAH10 LEFTY1 ITGB3BP KERA B9D2 C1R PDIA5 TDO2 FANCB
AMDHD1 NUDT17 C1orf35 RRP36 C8orf33 CEP290 UCK2 GPN2 LUM DVL2 PROSER1 TRMT5 SPMIP3 AZIN1 SIPA1L3 RAD51D MAT1A TMEM253 STRA6 ISG15 ESCO2 AGFG2 TBR1 EGLN2 TYMS
CARNS1 NIPAL1 FKBP7 PARP2 PWP1 MCRS1 FEZF1 SI PABPC4 ACTN4 ATG14 ADORA2B ADRB2 ZYG11A PALMD MSH4 SON RNF133 ZNF672 PKP1 BHLHA15 ROR1 C2orf80 ANKLE1 STARD8
TMEM88 KIN TSPAN31 AAMDC LYRM9 CRTAP SYTL5 ECI1 BTN1A1 THOP1 PLXNA2 CAV2 TEX12 ECM1 MRPL33 WBP4 PRXL2C PKD2 RIBC1 BORCS5 WARS2 TMEM213 PRDX4 KRT24 TMEM161B
OLFML2B AK3 TAF5L ZBTB44 FBP1 C1orf52 SIGLECL1 SPTLC1 RASGRP4 GNPDA1 ZNF638 KRT80 MARVELD3 CSNK2B KCNV1 CDK5RAP1 STON1 CA7 BCL2L11 LACTB SYCN ARSA KRT23 TOMM6 GIP
SLC4A5 KCNH3 POLR3C S100A14 POU2AF2 MTR PGD ING4 SERPINA6 KLHL31 SLC25A20 GBA2 PIK3C2G ASGR2 ADAT1 ACP2 ERCC3 METTL6 SNIP1 LRRC71 SLC25A22 FAM149B1 ADAM2 SMOC2 SH2D4B
IKZF3 XDH ARPC2 JPH1 TGFBR3 GLMP CREB3L4 NOL11 MKNK2 ARHGAP9 STAT2 KLHL12 UPP1 SAA1 COQ10B PDSS2 NFXL1 SPATA21 SP8 REEP6 BAIAP2L1 DSCC1 MROH9 CCR1 MRPL36
GNB1 TMEM38B CHST6 UGT1A1 FAM91A1 EARS2 DKKL1 GPR88 NCOA2 XCR1 CALN1 AADACL4 NIFK C3orf62 C12orf56 FTSJ1 MRPL43 RIMS4 CIMIP4 GIN1 APOA2 CDC73 UCP2 THAP7 RPL37
SASH1 MRPS12 CD8B COQ8B S100A5 DSE MCU NUCB2 SP7 TERT PADI6 CFAP119 FGF6 DNAJB11 PRSS23 POMT1 RAB3B KLK7 SYTL3 CYP2R1 DDAH2 PTGIS RAB39A KLK8 TBX20
TPP1 TOPBP1 RPA3 BORCS7 TRPC6 KATNIP SLK TMEM252 PELI2 PARP14 ISX NCF1 RNPEPL1 SHROOM1 EIF2B2 RNF181 HEYL PDE6H PTPN22 RPH3AL EPC2 NMB NANP OSTF1 BRDT
CNTD1 TOR1B WNT4 RAD51AP1 MMP19 IQCE KLHL40 ATF6 RFX2 SERINC2 RALA MRPL44 ABHD5 IKBKG WRN LXN NXNL1 TMEM171 MOCS3 FAM167B FABP2 NME1 GIT1 PEAK1 ESPNL
NINJ1 MMADHC RAB7B C3orf38 FBXL20 KRAS SNRPB2 HMG20B GLO1 ACTL7A TRIM45 BBLN UFSP1 IGF2BP2 OTOP3 CD7 CACNA2D3 ZFP36 GORAB COL5A2 SMIM3 EDA2R C19orf25 TSTD1 KLHL27
MTIF3 GALK1 COL20A1 MYOZ1 MESD PCSK5 ALOX5AP TMEM114 EGLN1 ZDHHC19 SPATS2 METTL13 ZNF416 CAP1 NTMT1 RNF167 FBXO16 TANC1 RNF121 CCPG1 ALG8 REXO2 BCL7C GATB OR4B1
MAP3K1 FAT4 METTL24 FOXR2 SDF2L1 COPE TBX19 SH3BGRL GATA4 NAALADL1 OCRL DDX10 TTC13 ZBTB38 CETN2 IQGAP2 YJU2B ACVR1 PPP1R14D TPK1 TNNI2 CACNG3 GALK2 CIMAP1C RMND1
TXNDC9 NPC2 CIB3 TMEM9B UNC119 COMMD5 RO60 GAPDHS NSMCE4A UPK3BL1 ARID3A ETFDH NHEJ1 PABPC4L LAMA5 CPT1B MEF2A HIP1 SLC25A53 FST POC1A MTHFD2 COPS7B F2 PWWP3B
HNRNPA2B1 DDI2 SDR9C7 NAF1 NTN4 C3orf70 MEPCE GP6 UBE2R2 MICU1 LIMA1 SLC22A3 GPD1 COMMD1 KRTDAP THEM5 FHL2 KLF3 NARS2 ATP6V0A4 KNG1 DPM1 INSM1 CLIP4 FITM1
ADAMTS7 GYPC MRPS18B CSRNP1 ZBTB7C CENPE B4GALT3 GSTK1 ARHGAP15 RNF40 IGF2BP3 ABCE1 PLCH1 MFAP4 PLPPR4 SLC17A2 HYAL2 TRIM33 GXYLT2 SLC4A10 MYO5B CYB5R2 MSI1 NUDT9 EIF3A
ACSM3 UPK1A ARC PLA2G5 TOGARAM2 APBA2 GALNT18 ABCA12 RBM46 PPP1R9B ALOX12 EIF1AD SLC15A2 OTUD6A MBLAC2 PARP3 ZNF317 PPFIA2 TMEM45B BOLA3 GFM2 DPP7 GGH VPS53 SSBP1
LSM4 NABP2 CASS4 GINS4 NLRX1 MRPS21 PRSS36 PRKAG1 ARHGAP25 MED13L TIMM50 RNF220 OTOL1 EML3 TEX46 CWC27 HAS1 SLC39A6 MAML3 LCMT1 DELE1 C1QTNF2 WDR62 SLC4A1 GCLC
TMEM121B ITK
